microRNA set: musculoskeletal movement, spinal reflex action (GO:0050883)
Species: Homo sapiens
Database: miEAA, GO Annotations indirect mature

microRNAs (1):
hsa-miR-26b-5p
